EGR1 (early growth response 1)
Homo sapiens, ChEA3 tissue library, upper GI

Content: genes co-expressed with the factor in samples of this tissue

Co-expressed genes (300):
FOSB, FOS, NR4A1, JUN, KLF4, DUSP1, IER2, PPP1R15A, RNF5P1, IRF1, SRSF7, JUNB, ATF3, DNAJB1, MTCYBP16, ZFP36, NFKBIZ, HSPA1B, KLF2, JUND, ZFAND2A, TSPYL2, TBC1D3E, TRIM50, SERTAD1,
DNAJB4, HSPE1, IFRD1, MTCO1P40, CCN2, COL27A1, C11orf96, AC234582.2, GADD45B, SNAI1, AC016708.2, CCN1, DNAJA1, BTG2, ALG9, MYLIP, RP11-231C14.4, SIRAL2, TSC22D1, UGT2B15, NPPC, ELOCP33, ID2, RPS12, CTSK,
CREB3L1, HSPA1A, SIK1, EGR2, GCG, HMX3, PES1P2, PI4KAP1, COL5A1, HOXA6, TNFAIP6, ATP4B, HERPUD1, TMEM176B, MKRN4P, EIF1, COL16A1, EMC1, BRD2, CAPN6, RPS16P9, CD248, CD83, RCBTB2, EPHB3,
PLAGL1, HSPA6, MYO15B, SPON2, COL1A1, CAPZA3, BARX1, ITM2A, MTND4P12, CDK10, OPRPN, RP11-422P24.9, MFAP4, TCEAL9, UBTFL8, OLFML3, RP11-522B15.1, HMGN1P20, RP11-589F5.4, FOXP4, IFI6, SOCS3, PARP4P1, NRK, MEST,
TCF21, LAPTM4A, PLK5, ATP4A, ZFP36L1, FMO3, NFIA, ADAMTS1, NPW, PPP1R3C, GGCX, PBX1, MUC5B, SELENOP, PROM1, RP11-958N24.2, MTND1P23, NHERF2, ADAM33, MTND4P24, TENT5A, UBA52P7, NR2F1, SGCE, HSP90AA1,
KCND2, STARD6, ARL4D, NPIPB3, ECHDC2, LOXL1, GPC3, SPARC, TWIST2, SRSF2, TMA16, NDUFAF2, TVP23BP1, LCN1, NDUFB8P2, DLK1, FXYD1, FCGRT, FGFR4, HIF3A, RPL39P36, CXCL12, PKMP3, ADGRA2, TOB1,
CLK1, SLC30A4, SRSF3, EMP3, WDR6, MTG1, LIMS1, MIA2, CCKAR, MTND4P20, MAGED2, MAN1C1, PLA1A, AC016549.1, RPL24, ZFHX4, GAB3, TIMP1, TRIM73, PYDC1, LTBP4, PALM, PHF21A, SMR3B, RP11-644F5.17,
LCE3A, MUC6, PLEKHJ1, NFKBIA, RPL7P31, CREB5, HMGCS2, HSPH1, IL33, FAM90A4P, ZNF724, ZFP36L2, RPS15A, COL6A1, CTD-2528L19.3, RPL31P47, GSTM5, RERG, PUS3, DEFB103A, DEFB103B, SEC63P1, FNTA, RPL11, RP11-402J6.3,
FCGR3B, MXRA5, RBMX2P5, MMP21, FXYD6, MED6P1, BTNL3, EMILIN1, DDX59, HSPA7, KPRP, FMOD, RP11-486A14.1, MYO3B, PTGS2, UGT2A3, LUM, CPN2, GALNT13, LYZ, PAF1, CDKN2AIP, HNRNPA1P65, WFDC12, BPIFB2,
BEND6, TRA2B, GUCY1B1, RPS26P4, SSR2, SDR42E2, AC008280.1, UNC5CL, RP11-478C6.6, C1QTNF4, P3H3, ACNATP, TBC1D3C, FNDC3A, CBX4, FKBP7, NXF1, H3-3B, NCMAP, MMP27, ISLR, PTN, INTS6, HSPB1, WDR19,
IFITM2, DKKL1, PXDNL, FBXL7, TMEM119, MGAT4D, CTAGE11P, RP11-144C15.2, KRT10, C9orf152, VNN3P, HSP90AA5P, CARM1LP, ID3, G0S2, GLA, AC234582.1, ENPP7, RPL23P2, NPC1L1, RP11-218F4.2, RP11-697E2.6, RP11-713H12.2, PSMC1P5, OTX2,
ROR2, HNRNPCP4, SEMA6C, LTBP3, RPS18P9, LARGE1, HNRNPCP1, FIBIN, SLC60A1, HYPK, RAD51AP1, POMT2, IL11RA, UTP23, RPS29P6, HSD17B7P2, GATA5, EFNA5, MRPS23, TMEM97, HNF4G, RP11-331F4.1, TMEM81, C1QTNF3, RP11-507M3.1
